PMC4618350-pgen.1005610.s009.xlsx-1 DEGs UP-Associated Gene 2
Homo sapiens, Enrichr library Rummagene signatures

Study: PMC4618350
Set type: gene sets mined from supplementary tables of open-access papers
Resource: https://rummagene.com/

Labelled up (10):
- GAPDHS (glyceraldehyde-3-phosphate dehydrogenase, spermatogenic)
- LYSET (lysosomal enzyme trafficking factor)
- PPAT (phosphoribosyl pyrophosphate amidotransferase)
- GSTO1 (glutathione S-transferase omega 1)
- RBM7 (RNA binding motif protein 7)
- EHMT1 (euchromatic histone lysine methyltransferase 1)
- MLH1 (mutL homolog 1)
- GLRX5 (glutaredoxin 5)
- KHDC4 (KH domain containing 4, pre-mRNA splicing factor)
- CEP43 (centrosomal protein 43)
